Organism: Candida dubliniensis CD36
Source: Gene Ontology annotations
Aspect: molecular function
Evidence codes: IEA electronic annotation

Genes annotated directly (2):
- STE2: enables, IEA
- STE3 (Ste3p): enables, IEA

GO term: mating-type factor pheromone receptor activity
Combining with a mating-type factor pheromone to initiate a change in cell activity.
Identifier: GO:0004932
Parent terms: is a G protein-coupled peptide receptor activity; is a pheromone receptor activity
